Organism: Homo sapiens
Source: Enrichr library DepMap CRISPR GeneDependency CellLines 2023
Set type: genes whose CRISPR knockout reduces the fitness of a cancer cell line
Resource: https://depmap.org/

Genes (583):
AARS2, AASDHPPT, ABHD11, ACAD9, ACD, ACR, ADAT3, ADRM1, ADSS2, AIFM1, AK2, ALDOC, ALG8, ANKRD11, ANKRD49, APEX2, ARHGEF5, ARHGEF7, ARL6IP6, ATP23, ATP5ME, ATP5MG, ATP5PF, ATXN2, ATXN7L3,
AURKAIP1, BAP1, BARD1, BBLN, BCS1L, BICDL2, BLTP2, BOLA3, BRD2, BRD7, BRPF1, C10orf95, C17orf58, C1QBP, C8orf33, C9orf78, CAD, CARS2, CASC3, CBX1, CCDC106, CCDC137, CCDC22, CCDC74B, CCNF,
CEND1, CENPF, CENPP, CEP152, CEP295, CEP85, CEP97, CFDP1, CHCHD3, CHRNG, CIP2A, CIRSR, CKS2, CNBP, CNN2, CNTNAP3, COA3, COA5, COA6, COA7, COASY, COG6, COIL, COMMD3, COMTD1,
COQ10B, COQ2, COQ7, COX10, COX11, COX18, COX4I1, COX5B, COX6B1, COX6C, COXFA4, CRYGD, CSDE1, CTBP2, CTC1, CXCL2, CYC1, DARS2, DAXX, DCTN1, DDX1, DDX28, DDX31, DHODH, DHX30,
DLD, DLG5, DLST, DLX5, DMAC1, DNAJB12, DNLZ, DOLK, DOLPP1, DOT1L, DPM1, DPM2, DPM3, DPY30, EARS2, ECSIT, EED, EEF1A1, EEFSEC, EGLN1, EIF3L, EIF5AL1, ELMO2, ELOF1, EP300,
EPOP, ERAL1, ERCC1, ESCO2, FADD, FAM50A, FAR2, FARS2, FASTKD5, FBLIM1, FCGR1A, FDX1, FERMT2, FH, FOSL2, FOXO3B, FPGS, GATAD2A, GATB, GATC, GCSH, GEN1, GET1, GET4, GFM1,
GFM2, GLRX3, GLRX5, GMNN, GNG5, GON4L, GPX8, GRSF1, GTPBP10, H1-2, H2AC7, H2AC8, HARS2, HBS1L, HCCS, HEMK2, HIGD2A, HNF1B, HNRNPA1, HNRNPA2B1, HNRNPR, HSD17B10, HSD17B12, HUS1, IBA57,
IDH1, IKBKG, IL9R, ILK, IMPDH2, INHBE, INS, INTS10, INTS4, ISCA1, ITGAV, JAZF1, KCTD10, KIAA2013, KIDINS220, KIFBP, KMT2D, KNTC1, KRABD5, KRAS, KRT33A, KRT8, KRTAP10-9, KRTAP17-1, KRTAP21-1,
KRTAP5-3, LAGE3, LAMTOR1, LAMTOR4, LARS2, LCE1F, LCE2C, LENG1, LIAS, LIN37, LIPT1, LIPT2, LYRM7, MANF, MAP3K7, MARK2, MBTD1, MCMBP, MCPH1, MDH2, MDM2, MDM4, METTL1, METTL15, METTL17,
MGAT1, MICOS10, MICOS13, MIIP, MIMS1, MIPEP, MKRN1, MMGT1, MPDU1, MRE11, MRM2, MRM3, MRPL1, MRPL12, MRPL13, MRPL14, MRPL15, MRPL16, MRPL17, MRPL18, MRPL19, MRPL20, MRPL23, MRPL24, MRPL28,
MRPL3, MRPL44, MRPL46, MRPL47, MRPL48, MRPL50, MRPL51, MRPL54, MRPL58, MRPL9, MRPS17, MRPS18B, MRPS18C, MRPS2, MRPS25, MRPS26, MRPS27, MRPS28, MRPS30, MRPS31, MRPS33, MRPS35, MRPS6, MRPS7, MRPS9,
MTERF3, MTFMT, MTG1, MTO1, MTRF1L, MTRFR, MUC20, MUS81, MXRA7, MYH10, MYL6, MZF1, NAF1, NAMPT, NCKAP1, NCOA4, NDE1, NDUFA1, NDUFA10, NDUFA13, NDUFA2, NDUFA5, NDUFA6, NDUFA8, NDUFA9,
NDUFAF2, NDUFAF3, NDUFAF4, NDUFAF6, NDUFAF7, NDUFB1, NDUFB11, NDUFB2, NDUFB4, NDUFB5, NDUFB6, NDUFB8, NDUFC1, NDUFS1, NDUFS2, NDUFS3, NDUFV1, NFATC2IP, NFE2L3, NFRKB, NFU1, NGRN, NME2, NME6, NOA1,
NPM1, NR2C2AP, NSMCE1, NSMCE2, NSUN4, NUTM2A, ODR4, OR10A4, OR10C1, OR4N2, OR7D4, ORC3, OST4, OXSM, P3H1, PAK2, PARD3, PARD6B, PARN, PARS2, PARVA, PC, PCM1, PCNT, PDCD5,
PDCD6, PDCL, PDE12, PDK2, PDSS1, PDSS2, PGM3, PHF12, PIGC, PIGH, PIGL, PIGO, PIGS, PIGU, PIGV, PIGW, PIGY, PIK3R4, PIN4, PKN2, PLEKHM1, PMM2, PNKP, POLG, POLG2,
POLQ, POLR1G, POLR2M, POT1, PPM1D, PPM1G, PPTC7, PRCC, PRDM10, PRKAR1A, PRKCI, PRORP, PRPF39, PSTK, PTCD1, PTK2, PTPN20, PUM1, PUM3, PUS3, PYURF, QRSL1, RAB7A, RARS2, RBFA,
RBM34, RCC1L, RCC2, RELA, REXO2, RFC1, RFK, RHBDF1, RHOA, RIC8A, RICTOR, RILP, RMI2, RMND1, RNASEH2A, RNASEH2C, RNF168, RNF31, RNF40, RPIA, RPL13A, RPL15, RPL21, RPL22L1, RPL23A,
RPL35A, RPL36A, RPL6, RPL7L1, RPS10, RPS2, RPSA, RPUSD3, RRAGC, RRN3, RSAD1, RSRC2, RTTN, SCG5, SCO2, SDHA, SDHB, SEPHS2, SEPSECS, SH3BP5L, SINHCAF, SLC25A1, SLC25A19, SLC25A26, SLC25A28,
SLC25A38, SLC25A5, SLC25A51, SLC27A5, SLC31A1, SLC35B2, SLC38A2, SLC39A10, SLC3A2, SLC6A8, SLC7A5, SLIRP, SLX4, SMG1, SMG8, SMS, SNRPD3, SOWAHC, SOX9, SPATA31A7, SPNS1, SPRR1B, SRRM2, SSBP1, STARD7,
STEEP1, STN1, SUCLA2, SUCLG1, SUGP2, SULT1A1, SUMO2, SUZ12, TADA2A, TAF11, TAF13, TCERG1, TEAD1, TEDC1, TEDC2, TEFM, TEN1, TFAP2A, TFAP4, THAP5, TIMM50, TIMMDC1, TIPRL, TLCD1, TM2D3,
TMEM14B, TMEM242, TMEM41B, TMEM70, TMEM92, TMSB10, TMX2, TNNT2, TNS3, TRAF2, TRIM28, TRIM61, TRIP13, TRIT1, TRMT10C, TRMT6, TRNAU1AP, TRUB2, TSC2, TSC22D2, TSEN34, TSFM, TUBB4B, TUBD1, TUBE1,
TUFM, TWNK, UBA5, UBE3D, UBIAD1, UFL1, UFM1, UGP2, UMPS, UNC45A, UQCC3, UQCR10, UQCRB, UQCRQ, USE1, USP17L10, USP17L13, USP18, UTP14A, VCF2, VCL, VEZT, VPS16, VPS26A, VPS29,
VPS54, WAC, WARS2, WASHC5, WDR36, WDR48, WDR59, WDR62, WDR70, WDR89, WRN, WWTR1, XPR1, XRCC2, XRCC4, YEATS2, YPEL1, YWHAZ, ZBTB12, ZBTB39, ZFAND5, ZFP36L1, ZNF143, ZNF468, ZNF511,
ZNF593, ZNF622, ZNF638, ZNF658, ZNF730, ZNF91, ZNHIT1, ZWILCH

Gene set: TOV-21G
